DGIdb Drug Targets 2026
Organism: Homo sapiens
Source: Harmonizome
Sets of proteins targeted by drugs by data aggregation

FRAXIDIN METHYL ETHER: HSD17B10
PTHRP-(7-34) (HUMAN, RAT, MOUSE): PTH2R, PTH1R
CEVIMELINE: CHRM3, CHRM1, CHRM4, CHRM2, CYP2D6
CO2+: NALCN
ABT-560: CHRNB2, CHRNA4
COMPOUND 35 [PMID: 20684608]: STK38, LATS2, ROCK1, ROCK2
ANTI-CD30 CAR T CELLS PREPARATION: TNFRSF8
BMS-394136: KCNA5
D-SERINE: GLRA1, GRIN1
  The R-enantiomer of serine. (Chemical Entities of Biological Interest Ontology, CHEBI_16523)
IOFLUPANE I-123: SLC6A3
ZIPRASIDONE MESYLATE: HTR2C, HTR2A, DRD2
[125I]Y-RFRP-3: NPFFR1
JORO SPIDER TOXIN: GRIA4, GRIA3, GRIA1
[125I]PD151242: EDNRA
COMPOUND 13 [PMID: 15686941]: GRM5
CRAC CHANNEL INHIBITOR 1 [PMID: 26256403]: ORAI1
ERAS-5024: MRGPRX2, KRAS
CLOPIDOGREL BESILATE: P2RY12
TY-51469: CMA1
COAGULATION FACTOR X HUMAN: F10
TIROFIBAN: ITGA2B, ITGB3, FGG, FGA, FGB
NOR-BINALTORPHIMINE: OPRK1, OPRD1, OPRM1, EHMT2
RETEPLASE: FGA, PLG, PLAT
Α-CONOTOXIN RGIA: CHRNA9, CHRNA10
BRE-3 90Y: MFGE8
R-112: SYK
COMPOUND 14B [PMID: 25742366]: PADI3, PADI4
METHYLGLYOXAL: TRPA1
  A 2-oxo aldehyde derived from propanal. (Chemical Entities of Biological Interest Ontology, CHEBI_17158)
DAPK INHIBITOR 13: DAPK3
SHAAGTIDE: FPR2
